Organism: Rattus norvegicus
Source: Gene Ontology annotations
Aspect: biological process
Evidence codes: IEA electronic annotation; ISO sequence orthology

Genes annotated directly (1):
- Map3k20 (mitogen-activated protein kinase kinase kinase 20): involved in, IEA; ISO

GO term: positive regulation of mitotic DNA damage checkpoint
Any process that activates or increases the frequency, rate or extent of mitotic DNA damage checkpoint.
Identifier: GO:1904291
Synonyms: up regulation of mitotic DNA damage checkpoint; up-regulation of mitotic DNA damage checkpoint; upregulation of mitotic DNA damage checkpoint
Parent terms: is a positive regulation of cell cycle process; is a regulation of mitotic DNA damage checkpoint; is a positive regulation of DNA damage checkpoint
Regulates: positively regulates mitotic DNA damage checkpoint signaling
